Becker muscular dystrophy
Rattus norvegicus, Rat Genome Database disease ontology annotations

A muscular dystrophy that involves slowly worsening muscle weakness of the legs and pelvis, and has material basis in X-linked recessive inheritance of mutation in the dystrophin gene on chromosome Xp21.

Identifier: DOID:9883
Synonyms: Becker's muscular dystrophy; benign congenital myopathy; benign pseudohypertrophic muscular dystrophy; BMD; muscular dystrophy, Becker type; pseudohypertrophic progressive muscular dystrophy, Becker type
Parent terms: is a muscular dystrophy
Evidence codes: ISO sequence orthology; ISS sequence or structural similarity

Genes annotated directly (1):
- Dmd (dystrophin): ISO from OMIM; ISO from ClinVar PMID:10094565; ISO from ClinVar PMID:11241855; 1 more
